Organism: Mus musculus
Source: miEAA, GO Annotations indirect mature

microRNAs (11):
mmu-miR-672-3p, mmu-miR-467f, mmu-miR-466f-5p, mmu-miR-542-3p, mmu-miR-3100-3p, mmu-miR-342-3p, mmu-miR-466q, mmu-miR-669c-3p, mmu-miR-704, mmu-miR-466f-3p, mmu-miR-377-3p

microRNA set: establishment of protein-containing complex localization to telomere (GO:0097695)
